complex cortical dysplasia with other brain malformations 6
Xenopus tropicalis, Alliance of Genome Resources disease annotations

A complex cortical dysplasia with other brain malformations that has material basis in autosomal dominant inheritance of heterozygous mutation in the tubulin beta class I (TUBB) gene on chromosome 6p21.

Identifier: DOID:0090136
Synonyms: CDCBM6
Parent terms: is a autosomal dominant disease; is a complex cortical dysplasia with other brain malformations
Evidence codes: IEA electronic annotation

Associated genes (1):
- tubb (tubulin beta class I): implicated via orthology, IEA based on TUBB (Hsa)
